Organism: Mus musculus
Source: miEAA, miRWalk GO mature

microRNAs (3):
- mmu-miR-136-5p
- mmu-miR-145a-5p
- mmu-miR-1a-3p

microRNA set: GO0034115 negative regulation of heterotypic cell cell adhesion
